SCC9
Homo sapiens, Enrichr library Tissue Protein Expression from ProteomicsDB

Set type: proteins with high abundance in a cell line or tissue by mass spectrometry
Resource: https://www.proteomicsdb.org/

Genes (301):
ABCA3, ABCG5, ABHD16B, ABHD8, ACVR2A, ADAMTS8, ADAR, AIG1, AKIP1, AMIGO1, AMIGO3, ANKRD13C-DT, ANKRD60, ANXA2P2, AP5B1, ARK2C, ARL13A, ARMS2, ART5, ARTN, ASB16, ATG101, ATG2A, ATG9A, ATP5MC1,
B9D2, BBS4, BCAR3, BIK, BNC1, BSX, C11ORF48, C1orf216, C1QTNF12, C1QTNF8, C22orf39, C5orf52, CACNA1D, CATR1, CBLN3, CCL17, CCNG1, CD1D, CDA, CDC7, CDK3, CEP164, CFAP141, CHRNA9, CHRNB4,
COX10, CXCR5, CYB561D1, CYP11B2, DAZAP2, DCC, DCSTAMP, DDX11, DDX60, DDX60L, DGCR6L, DGKK, DHRS12, DIMT1, DNAJC30, DOP1A, DPY19L1, DSE, DTX3L, DUSP18, DUSP7, DYTN, EFNA4, EID2B, ELOVL4,
ENTHD1, EPHA7, ERV3-1, ETV7, EVI2A, FAM151B, FAM156A, FAM43B, FAM8A1, FANCG, FBXL18, FER1L6-AS2, FKBP6, FTHL17, FUZ, GABARAPL3, GABRA3, GATA5, GBP6, GJA9, GNRH2, GPR19, GPR52, GRIK4, GTF2H2,
HLA-DQA2, HOXB13, HOXD4, HRH3, HTR6, IFIT1, IFNA10, INSIG1, INVS, ISL2, KCND3, KCNF1, KCNN2, KCNN4, KCTD13, KCTD19, KDM4D, KDM5D, KIF16B, KIT, KLHDC1, KRT81, KRTAP6-1, LACTBL1, LAD1,
LBX2, LINC00310, LINC00470, LINC00472, LINC00482, LINC02875, LINC03122, LMBRD2, LMO1, LMX1B, LRRC24, LRRC3, LYG2, LYL1, MAGEB6, MAP3K11, MAP4K3, MAP7, MARCHF1, MED1, MEIS3P2, MFRP, MKX, MMS22L, MT1M,
MX1, MYOD1, NAT9, NBEAL1, NELL1, NEURL2, NPAS4, NR1I3, NRARP, NXPH4, OAS1, OAS2, OLIG1, OLIG2, OR10X1, OR52E4, OR52Z1, OTOGL, OTX1, PADI6, PARP14, PCDHB7, PCDHGA3, PCDHGA4, PDZD9,
PELI2, PEX13, PGAP2, PGBD4, PGM2L1, PHF13, PIGP, PIK3CD-AS1, PKD1, PKD1L2, PLAAT4, PLAG1, PLK3, PLPP7, PNLIPRP3, PNMA3, POLR3K, POLRMT, POPDC3, PORCN, PPFIA4, PPP1R27, PRDM4, PRDM9, PRKD2,
PRLH, PRM2, PRRX2, PTTG3P, PVRIG, RASGEF1A, RBM48, RFPL1, RGPD8, RIC3, RIGI, RLN3, RMND1, RND2, RNF223, RPTOR, RTL8B, RUNX1, S100A7, SACK1E, SAMD9, SCAP, SCN2B, SDC4, SEMA4F,
SERHL, SGPP1, SIX6, SLC16A13, SLC17A9, SLC1A2, SLC25A17, SLC35A2, SLC35A4, SLC35H1, SLC6A17, SNRNP25, SPATA24, SPATS1, SPG11, SPSB1, SRD5A3, SSX4, STIMATE, SUGP2, SYT8, TACSTD2, TAP2, TBC1D12, TBX15,
TBX6, TCERG1L, TESK1, TEX13A, TIMM23B, TLCD1, TMEM183BP, TMEM185B, TNFRSF25, TRBV12-3, TRGV3, TSPAN5, TTC24, UBE3B, VWA3B, WDR31, WDR5B, WNT8A, XKR8, YIPF3, YPEL3, ZBED3, ZFYVE26, ZNF100, ZNF137P,
ZNF286B, ZNF302, ZNF324, ZNF439, ZNF512, ZNF517, ZNF525, ZNF549, ZNF577, ZNF578, ZNF582, ZNF585B, ZNF624, ZNF630, ZNF682, ZNF688, ZNF71, ZNF74, ZNF76, ZNF766, ZNF793, ZNF805, ZNF813, ZPLD1, ZSCAN22,
ZSWIM7
